# ornithine decarboxylase inhibitor activity

Organism: Caenorhabditis elegans
Source: Gene Ontology annotations
Aspect: molecular function
Evidence codes: IBA biological aspect of ancestor; IEA electronic annotation

Binds to and stops, prevents or reduces the activity of ornithine decarboxylase.

Genes annotated directly (1):
- oaz-1 (Ornithine decarboxylase antizyme): enables, IEA; IBA

Identifier: GO:0008073
Parent terms: is a enzyme inhibitor activity; is a ornithine decarboxylase regulator activity
